Curated Gene Ontology annotations of one organism
Evidence codes: ISS sequence or structural similarity

glycerol metabolic process (biological process, GO:0006071)
- glpK (Glycerol kinase): involved in, ISS

glycerol kinase activity (molecular function, GO:0004370)
- glpK: enables, ISS

Organism: Clostridium botulinum Ba4 str. 657
